microRNA set: Suds3
Species: Mus musculus
Database: miEAA, miRTarBase mature

microRNAs (2):
- mmu-miR-1306-3p
- mmu-miR-1894-5p
